Organism: Homo sapiens
Source: Enrichr library Orphanet Augmented 2021
Set type: genes associated with a disease
Resource: http://www.orphadata.org/

Genes (101):
ABCE1, ABRAXAS2, ALG10, ALKBH1, ANAPC10, BORA, BRIX1, C18ORF21, C3orf38, C4orf46, CCDC59, CENPL, CHAC2, CHUK, CLP1, COIL, DBF4, DBR1, DCAF13, DDX20, DDX21, DUSP12, EXOSC3, EXOSC9, FANCB,
FANCM, FASTKD3, FBXO28, FIGNL1, FSAF1, GTPBP4, GTPBP8, HSPA14, INTS13, KANSL2, KATNA1, LRR1, LRRC40, MAK16, MASTL, MED6, MYNN, NANP, NEDD1, NIFK, NIP7, NOC3L, NOL11, NUP54, OTUD6B,
PCGF6, PIGW, PNO1, POC5, POLR1F, PRPF4, PRPF40A, RBM34, RINT1, RIOK1, RIOK2, RNASEH1, RPF1, SAAL1, SASS6, SDE2, SLC25A32, SMG8, SPRTN, SPTY2D1, SRFBP1, TAF1A, TAF1B, TAF2, TAF5,
TDG, TEFM, TFAM, TFB2M, TGS1, THAP1, TIPIN, TIPRL, TMA16, TMX1, TRMT10C, TRMT6, TXNDC9, URB2, USP1, UTP15, UTP23, VRK1, WDR36, WDR43, WDR53, YARS2, YEATS4, ZCCHC4, ZNF180,
ZUP1

Gene list: Progeroid features-hepatocellular carcinoma predisposition syndrome ORPHA:435953
